TNS3 (Homo sapiens): relations recorded in curated interaction databases

TNS3 interacts with AGPAT1 (HPRD) [PMID 15174051]; AMBRA1 (BioGRID) [PMID 28675297]; APOA1 (IntAct/BioGRID/HPRD) [PMID 15174051]; APOC1 (HPRD) [PMID 15174051]; APOC3 (HPRD) [PMID 15174051]; ARNT (BioGRID) [PMID 27684187]; ATG16L1 (BioGRID) [PMID 37689310]; BAG5 (BioGRID) [PMID 32850835]; BCAR1 (IntAct/BioGRID) [PMID 15140944, 19732724]; C1QA (HPRD) [PMID 15174051]; C1QC (HPRD) [PMID 15174051]; CCT5 (BioGRID) [PMID 28675297]; CCT7 (BioGRID) [PMID 28675297]; CDH1 (IntAct) [PMID 19732724]; CFTR (IntAct/BioGRID) [PMID 26618866]; CLU (HPRD) [PMID 15174051]; CMKLR2 (IntAct) [PMID 31585087]; CNMD (HPRD) [PMID 15174051]; CP (HPRD) [PMID 15174051]; CSK (IntAct/BioGRID) [PMID 31980649, 32707033, 35271311, 36736316]; CTNNAL1 (IntAct/BioGRID) [PMID 27880917]; CTSL (HPRD) [PMID 15174051]; CUL4A (BioGRID) [PMID 32235678]; DLC1 (IntAct) [PMID 19732724]; DMD (IntAct/BioGRID) [PMID 27880917].
TNS3 interacts with DNAJC6 (BioGRID) [PMID 28675297]; DNPEP (BioGRID) [PMID 22863883]; DNTT (HPRD) [PMID 15174051]; DTNB (IntAct/BioGRID) [PMID 27880917]; EGFR (IntAct/BioGRID) [PMID 15140944, 22973453, 24658140, 25402006, 31980649]; ENO1 (BioGRID) [PMID 22658674]; EPHA4 (IntAct/BioGRID) [PMID 28065597]; ERBB2 (IntAct/BioGRID) [PMID 16273093, 22973453]; ERBB3 (IntAct/BioGRID) [PMID 16273093, 22973453]; ERBB4 (BioGRID) [PMID 22973453]; ESR2 (BioGRID) [PMID 29509190]; FAM83C (HPRD) [PMID 15174051]; FANCA (IntAct) [PMID 31585087]; FCER1G (IntAct) [PMID 31585087]; FGA (HPRD) [PMID 15174051]; FN1 (HPRD) [PMID 15174051]; GAB1 (IntAct/BioGRID) [PMID 24728074]; GABRA4 (IntAct) [PMID 31585087]; GANAB (BioGRID) [PMID 22863883]; GET4 (BioGRID) [PMID 28675297]; GNB1 (IntAct) [PMID 31585087]; GRB2 (IntAct) [PMID 31585087]; GSK3A (BioGRID) [PMID 36779422]; GSK3B (BioGRID) [PMID 36779422]; HECTD1 (BioGRID) [PMID 28675297].
TNS3 interacts with HMOX1 (IntAct) [PMID 31585087]; HNRNPU (IntAct) [PMID 31585087]; HSPA1A (BioGRID) [PMID 32687490]; HSPA1B (BioGRID) [PMID 32687490]; HSPA7 (BioGRID) [PMID 32687490]; HSPD1 (IntAct/BioGRID) [PMID 28675297, 31585087]; HUWE1 (BioGRID) [PMID 28675297]; IGHG1 (IntAct) [PMID 15174051]; IGKC (HPRD) [PMID 15174051]; ILK (IntAct) [PMID 19732724]; INS (BioGRID) [PMID 32457219]; KHDRBS1 (IntAct) [PMID 19732724]; KIF2A (IntAct) [PMID 31585087]; KIT (IntAct/BioGRID) [PMID 24728074]; KRAS (BioGRID) [PMID 30639242]; KRT1 (HPRD) [PMID 15174051]; KRT16 (HPRD) [PMID 15174051]; KRT9 (HPRD) [PMID 15174051]; LIFR (IntAct) [PMID 31585087]; MACF1 (HPRD) [PMID 15174051]; MAP3K20 (BioGRID) [PMID 36736316]; MAT2B (BioGRID) [PMID 22939629]; MET (IntAct/BioGRID) [PMID 24728074]; MOCOS (HPRD) [PMID 15174051]; MOV10 (BioGRID) [PMID 22658674].
TNS3 interacts with MYC (BioGRID) [PMID 29467282]; NLRP1 (HPRD) [PMID 15174051]; NR5A2 (IntAct) [PMID 31585087]; NXF1 (BioGRID) [PMID 22658674]; PASK (BioGRID) [PMID 28675297]; PDE4B (HPRD) [PMID 15174051]; PGM3 (BioGRID) [PMID 28675297]; POLR3G (HPRD) [PMID 15174051]; PRAG1 (BioGRID) [PMID 36736316]; PTK2 (IntAct/BioGRID) [PMID 15140944, 19732724]; PTPN12 (BioGRID) [PMID 22863883]; PTPN5 (HPRD) [PMID 15174051]; PXN (BioGRID) [PMID 34079125]; PYCR2 (IntAct/BioGRID) [PMID 27880917]; QDPR (HPRD) [PMID 15174051]; RABEPK (HPRD) [PMID 15174051]; RAC1 (BioGRID) [PMID 31871319]; RAC2 (BioGRID) [PMID 31871319]; RBM17 (IntAct) [PMID 37219487]; RHOD (BioGRID) [PMID 31871319]; RHOF (BioGRID) [PMID 31871319]; RHOQ (BioGRID) [PMID 31871319]; RHOU (BioGRID) [PMID 31871319]; RPL15 (IntAct) [PMID 31585087]; RPL27 (IntAct) [PMID 31585087].
TNS3 interacts with RPL31 (IntAct) [PMID 31585087]; RPL36 (IntAct) [PMID 31585087]; RPL7A (IntAct) [PMID 31585087]; RPL8 (IntAct) [PMID 31585087]; RPS15 (IntAct) [PMID 31585087]; RPS24 (IntAct) [PMID 31585087]; RPS26 (IntAct) [PMID 31585087]; RPS8 (IntAct) [PMID 31585087]; SAFB2 (HPRD) [PMID 15174051]; SERTAD3 (HPRD) [PMID 15174051]; SETX (HPRD) [PMID 15174051]; SFN (IntAct/BioGRID) [PMID 36931259]; SNTB1 (IntAct/BioGRID) [PMID 27880917]; SNTB2 (IntAct/BioGRID) [PMID 27880917]; SRC (IntAct) [PMID 19732724]; SRPK2 (BioGRID) [PMID 26167880]; STAU1 (BioGRID) [PMID 36232890]; STIP1 (BioGRID) [PMID 28675297]; SWSAP1 (IntAct) [PMID 31665741]; TIPARP (BioGRID) [PMID 35439318]; TNS2 (BioGRID) [PMID 28675297]; TRA2B (IntAct) [PMID 31585087]; TREH (HPRD) [PMID 15174051]; TRIM25 (BioGRID) [PMID 29117863]; TRIM47 (BioGRID) [PMID 22863883].
TNS3 interacts with TTR (HPRD) [PMID 15174051]; TXNDC2 (HPRD) [PMID 15174051]; UBR5 (BioGRID) [PMID 28675297]; UMPS (BioGRID) [PMID 28675297]; UTRN (IntAct/BioGRID) [PMID 27880917]; VCP (BioGRID) [PMID 28675297]; VIRMA (BioGRID) [PMID 29507755]; XPO1 (BioGRID) [PMID 26673895]; YWHAB (IntAct/BioGRID) [PMID 36931259]; YWHAG (IntAct/BioGRID) [PMID 36931259]; YWHAH (IntAct/BioGRID) [PMID 36931259]; YWHAQ (IntAct/BioGRID) [PMID 36931259]; ZBTB33 (HPRD) [PMID 15174051]; ZRANB1 (BioGRID) [PMID 35944360].